# TG(18:1(9Z)/20:1(11Z)/20:3n6)

Organism: Homo sapiens
Source: Harmonizome dataset HMDB Metabolites of Enzymes
Set type: metabolite
Association: protein-metabolite associations by manual literature curation
Measurement: association by literature curation

Genes (34):
APOA1 APOA4 APOA5 APOB APOC3 APOE CD36 CEL CES1 CETP CPT1A CPT1B CPT2 DGAT1 DGAT2 LIPA LIPC LIPE LIPF LIPG LPL MGLL MOGAT1 MOGAT2 MOGAT3
MTTP P4HB PLB1 PNLIP PNLIPRP1 PNLIPRP2 PNPLA3 PNPLA4 SLC27A1

Link: http://www.hmdb.ca/metabolites/HMDB49929
